Organism: Homo sapiens
Source: Enrichr library ARCHS4 TFs Coexp
Set type: genes whose expression correlates most with the named gene across public RNA-seq samples
Resource: http://amp.pharm.mssm.edu/archs4

Genes (299):
XXBAC-BCX105G6.12, RPSAP47, TPT1P4, PPARG, RABEPK, RP11-20O24.4, RP11-214N15.5, RP11-324J13.1, ZNF542P, SNX3, MRPS14, SPINK9, RP11-264F23.1, RPL13AP20, BCL7C, AMZ1, ARL3, RP11-345J4.5, TRBV4-1, BIN2, COX4I1, ALKBH4, RP11-343B5.1, CYCSP45, PVRIG,
RPS2P46, CLDN22, RP11-983G14.3, MRPL20, EEF1A1P10, WNT7B, SLX1A, RP11-546B8.5, CTD-2090I13.3, F2RL3, CTC-559E9.6, USP9YP4, RPSAP11, ORAI1, CTD-2515H24.1, RP11-234N17.1, PRSS16, RANBP10, DYNC2I2, JOSD2, TBCA, RPS23, RP11-190C22.1, RPL31P7, RPL7AP30,
RTN4R, ZDHHC8, UPF3AP3, D2HGDH, RPS7P1, KRI1, RPL36AP51, ACER1, IGHV1OR15-1, RPS19BP1, S1PR5, RPS15, MTCO1P2, SLC52A3, RP11-212P7.1, TNFSF12, TADA2B, PYCARD, CHMP6, AC074019.2, SERF1B, BRAT1, AC004824.1, RP11-146N23.1, RPS18,
SAP18, ATG4D, RPF1, NDUFAF8, SH3BP1, RPL23AP46, HRH1, SLC52A1, FYB1, RPS4XP1, KLHDC2, RPL23AP12, RPL37P1, RP11-114H7.1, AC007618.3, AC009245.3, ATP6AP1L, RPL31P49, RP11-302B13.1, FKBPL, TRIM68, THAP7, MCCC1, AC007016.3, YEATS4,
AC025750.5, RP11-681N23.1, PCDHB9, FZD9, RP11-122G18.7, RANBP3, RPS21, RPS28P7, CTD-3092A11.1, SETD6, GCAT, RP11-77G22.2, CTB-63M22.1, RP11-253E3.1, PLEKHH3, ECI1, RPL7AP3, RPL32P33, RP11-355O1.7, NDUFB11, LIG1, ZNF143, NFKBIE, OLA1P2, MCAT,
AP003419.11, RPL5P1, POLR2J2, SNF8, RP11-401L13.4, STN1, CTD-2270N23.1, FRG1HP, CRIP1, RPL7AP11, SIMC1, CLBA1, RP11-691N7.6, SLC25A30, RPL18, RP11-112J1.1, HPS6, ZNF787, RPL5P17, RP11-1277A3.2, RP11-244F12.1, RP11-254B13.4, AC009963.5, GRK4, RPS18P9,
RP13-977J11.5, SC22CB-1E7.1, YIPF3, SIGLEC17P, EPS15P1, CCNDBP1, NSMCE4A, RPL13AP6, MAF1, CERK, RP11-290O12.1, RP4-612B18.1, ARPC3, PI4KB, RP5-827C21.1, RPL15P3, EEF1DP3, ZMAT5, CFP, SLC16A7, RPL24P4, PRKAG2, XPA, RP11-244J10.1, TPM3P2,
RP3-455J7.3, HDAC10, OFD1P17, RP11-613F7.1, RP11-630I5.1, RINL, CUEDC2, IDH3G, SNRPD3, LTB, COA6, RPL23AP29, SH2B1, RPS4XP13, ERP29, METTL26, RPS12P27, TMBIM1, SIGIRR, ZNF708, COMMD6, RP11-941H19.1, RPS10P14, ANAPC16, RP13-258O15.1,
RPL36AP43, RPS13, RPL14P1, ZCCHC3, RPS13P2, RP5-849H19.2, RPL7AP34, RPL15P20, ATXN7L1, MRPS34, ATG14, RP11-627K11.1, SFT2D3, RNF207, RPS18P6, MIF4GD, RGS19, POLD2, FGF22, SBF1, CDIPT, RPL3P4, RP11-294C11.4, AC006445.6, EIF3H,
RPLP0P6, MZT2A, SLC52A2, EIF3FP3, ATP5ME, PNMA6A, RPSAP54, AC004824.2, AP000361.2, GSTZ1, AC007283.4, RPL36AP13, PHLDB3, RRS1, RPL32P34, RP11-561B11.1, BCL7B, EEF1B2P6, IGKV2D-29, RHOXF1, RPL15P18, SAP18P2, RPL24P2, RP11-159J3.1, MED19,
AC012065.5, HCAR1, RPL10P3, CCDC61, BAHD1, RP11-522B15.1, MRI1, RP11-467I20.3, ATP5PF, TSR3, DDT, RPL13AP5, ATP5F1EP2, AC019181.3, AC092610.12, RPS4XP22, APOBEC3D, FAR2P1, CITED4, RP11-84H6.1, RP11-151H2.3, MRPS12, RPL5P20, NDUFAF5, C12orf57,
FAM53B, CCDC174, RPS18P12, ESRRA, RPL6P12, RP11-425L10.1, AC004453.8, RP11-477G18.2, RPLP1P6, XKR5, CCDC200, TMEM160, JTB, AC091633.2, PRELID1, YWHAQP5, RPS2P52, PTRH2, BCL10, DHRS12, NDUFS6, EPC2, AC016712.2, GRK6

Gene set: BOLA1 human tf ARCHS4 coexpression
